Transcription factor: ZNF679 (zinc finger protein 679)
Species: Homo sapiens
Database: ChEA3 tissue library, osteoblast
Content: genes co-expressed with the factor in samples of this tissue

Co-expressed genes (300):
CSPG4P3Y, CSPG4P4Y, ABCF2P2, AC012493.1, AKR1B1P8, CTB-186H2.2, CTC-550M4.1, CTD-2275D10.2, CTD-2335L22.6, DNAJA1P1, EI24P3, GCNT1P2, IGHV3-35, IQCF5, KIR2DS1, OR2AP1, OR5BB1P, OR5W1P, POLR3KP1, MRM3P1, RP11-1360M22.10, RP11-142I2.1, RP11-294C11.1, RP11-341A11.3, RP11-441G8.1,
RP11-598D12.5, RP11-630D6.1, RP11-646J21.7, RP11-726G23.10, RP11-726G23.3, RP11-89K18.1, RP11-959F10.4, RP13-347D8.1, RP5-862K6.4, RPA2P3, RPL34P17, RPS20P5, RPSAP35, SLC20A1P2, TSPY17P, UNC93B8, VN1R104P, Z84721.4, AC010141.4, CLLU1-AS1, ENPP7P13, KRT8P28, RP11-561C5.7, RPL35AP33, AC009963.6,
AC007395.4, FAM47A, GM2AP2, OR6S1, PRDX2P2, RP11-118D22.3, CICP1, RP11-14J7.7, SAA3P, UGT1A3, BPIFB5P, AKR1B1P2, DDX11L8, KRTAP3-3, RP11-494M8.1, ORM1, RP11-702C7.2, RP11-569D9.5, RP11-953B20.2, CD14, LIPK, CYP24A1, CLUHP1, CTD-2230M5.3, DEFB129,
KRTAP13-6P, MED15P4, NDUFA5P8, RP11-715L17.1, RPL7AP12, TIMM17BP1, TRIM51DP, RARRES2, MTATP6P13, RP11-44N12.4, CD1D, CP, AC138649.1, MEP1AP4, OR51A10P, RP11-63K6.5, RP11-325O24.2, OR10Q1, SULT1C2, USP17L17, PZP2P, TDRD10, RP11-887P2.3, RP1-4G17.5, RP11-104C4.4,
TNFSF14, KRTAP10-9, AC093166.1, PGAM2, C4B_2, LIPM, PITX1, PSMD10P3, CFB, LGALS9, MRGPRE, SNRPCP20, OR4D8P, SLC25A5P9, AC007679.4, IGBP1P5, HPSE2, RP11-655B23.1, FTLP5, GLDN, CCNQP1, CYP19A1, RP11-346J10.3, UNC93B5, IGLC1,
RP4-808O4.2, CD177P1, PASD1, SERINC2, AC096582.8, RP11-812E19.5, C3, RPL23AP44, SCN1A, SLC39A8, RP11-452D2.1, BCRP4, CTB-179I1.1, DENND2D, RCC2P8, ATP5F1AP2, CTD-2140B24.4, KRT38, HSBP1P2, IFITM9P, C4A, EPHX2, KCNIP2, PDZK1IP1, NFE2,
GAGE12F, GAGE12G, CH17-385C13.2, PLEKHA6, LRRC25, IGSF10, LRP1B, WNT2, DPEP3, HNRNPA1P25, C10orf105, FBLN2, POR, OSR1, RP11-672L10.5, CTB-167G5.7, SAA2, C1RL, TWIST2, ANO4, FRAS1, TRANK1, KCNJ2, STRA6, GOLGA2P2Y,
ATP8B4, STEAP2, RECK, CH25H, AC015688.3, TNFAIP2, JAK3, EDNRB, TMEM37, TNFSF13B, SHC3, SNCAIP, DGAT2, AQP9, ZNF322P1, BATF2, APOD, RAB3D, RNF5P1, FOXF1, FTLP2, RASL12, RP11-54F2.1, AC107983.4, KCNS2,
PKD1L2, RP11-78F17.3, CD248, AKR1B1P7, SNX19P2, GSTM5, SLC27A2, OAF, IFI6, CASP1, SMPD3, HMGB3P2, GPR153, POM121L1P, FBLN5, SOCS1, RSPO1, LINC02572, SLC16A5, F10, CICP18, RP11-235E17.2, RP11-757G14.3, CH17-478G19.2, RP6-186E3.1,
ALDH1A1, HEXD, CLDN11, SLC10A6, SECTM1, OLFM4, CLDN23, BTN3A1, FAM20C, NDUFB4P12, TNFRSF10C, ZNF519P3, ORM2, LDB1, SAA1, UNC93B1, CIMAP1B, SERPINB9, ACKR4, UNC93B2, AKR1B1, AC000077.2, AC098826.4, HNRNPA1P18, IGKV1D-27,
RP11-136I14.3, RNF175, POU2AF3, PTMAP8, HLA-H, CST8, CLU, AVIL, CLIC6, OTULINL, PTPRU, IGHV3-74, MEIS1, TMEM25, TCIM, FLYWCH1P1, IDH2, CYP7B1, COL27A1, MOCS1P1, EEPD1, CLMN, FYB1, RP11-229M1.2, SERPING1,
GJD3, EEF1E1-BLOC1S5, ADAM33, HOXD12, PIK3R1, GAGE12J, EPHB6, NYNRIN, ZFP36, CHRM2, IPO7P1, GRPEL2P2, KRT18P9, RP11-48L13.1, TNFRSF11B, BDKRB2, ADH1C, COL16A1, SAA4, SIX5, MREG, CEACAMP4, SIM1, RGCC, STEAP1
